Organism: Homo sapiens
Source: MSigDB 2026.2.Hs, Human Phenotype Ontology

Members (15):
- TYMP (thymidine phosphorylase)
- SLC25A4 (solute carrier family 25 member 4)
- MGME1 (mitochondrial genome maintenance exonuclease 1)
- RRM2B (ribonucleotide reductase regulatory TP53 inducible subunit M2B)
- FASTKD5 (FASTK mitochondrial RNA regulator 5)
- POLG2 (DNA polymerase gamma 2, accessory subunit)
- DGUOK (deoxyguanosine kinase)
- DNA2 (DNA replication helicase/nuclease 2)
- LIG3 (DNA ligase 3)
- POLG (DNA polymerase gamma, catalytic subunit)
- GUK1 (guanylate kinase 1)
- NEUROG3 (neurogenin 3)
- RRM1 (ribonucleotide reductase catalytic subunit M1)
- TWNK (twinkle mtDNA helicase)
- MPV17 (mitochondrial inner membrane protein MPV17)

Set: HP_MULTIPLE_MITOCHONDRIAL_DNA_DELETIONS
Multiple mitochondrial DNA deletions. The presence of multiple deletions of mitochondrial DNA (mtDNA). [https://orcid.org/0000-0002-0736-9199]
Exact source: HP:0003689
